Organism: Mus musculus
Source: miEAA, miRTarBase mature

microRNAs (1):
- mmu-miR-340-5p

microRNA set: Xpo5
